microRNA set: KCNQ1
Species: Homo sapiens
Database: miEAA, NPInter mature

microRNAs (2):
hsa-miR-1915-3p hsa-miR-370-3p
